# increased circulating CXCL10 level

Organism: Mus musculus
Source: Mouse Genome Informatics, Mammalian Phenotype annotations of single-gene genotypes

elevation in the blood levels of CXCL10 protein, a pro-inflammatory cytokine that is secreted by a wide range of cell types in response to interferon-gamma, and produces its effects by binding to the cell surface chemokine receptor CXCR3; this chemokine is involved in a variety of processes including chemotaxis, differentiation, and activation of peripheral immune cells, regulation of cell growth, apoptosis and modulation of angiostatic effects, and plays an important role during viral infections by stimulating the activation and migration of immune cells to infected sites

Genes whose perturbation gives this phenotype (4):
- Asah1 (N-acylsphingosine amidohydrolase 1): Asah1<tm1.2Geno>/Asah1<tm1.2Geno> PMID:29908121
- Cav1 (caveolin 1, caveolae protein): Cav1<tm1Mls>/Cav1<tm1Mls> PMID:16982844
- Pld4 (phospholipase D family member 4): Pld4<tm1.2Nemz>/Pld4<tm1.2Nemz> PMID:30111894
- Sros1 (non-coding RNA suppressor of Stat1): Sros1<em1Caox>/Sros1<em1Caox> PMID:31740800

Identifier: MP:0031220
Synonyms: elevated circulating CXCL10 level; increased circulating C-X-C motif chemokine ligand 10 level; increased circulating gamma-IP10 level; increased circulating IFN gamma-inducible protein 10 level; increased circulating interferon gamma-induced protein 10 level; increased circulating IP-10 level
Parent terms: is a increased circulating chemokine level; is a abnormal circulating CXCL10 level; is a increased CXCL10 level
